Organism: Homo sapiens
Source: PanelApp Australia gene panels (green: diagnostic grade; amber: borderline; red: low evidence)

Genes on the panel (83):
- AIFM1 (apoptosis inducing factor mitochondria associated 1): red, (unknown)
- ALS2 (alsin Rho guanine nucleotide exchange factor ALS2): green, (biallelic; ALS2-related motor neuron disease, MONDO:0100227)
- ANG (angiogenin): amber, (monoallelic; Amyotrophic Lateral Sclerosis 9 (MONDO: 0012753; MIM#611895)) PMID:17886298 PMID:16501576
- ANXA11 (annexin A11): green, (monoallelic; Amytrophic lateral sclerosis 23 MIM#617839) PMID:28469040 PMID:29845112
- ARPP21 (cAMP regulated phosphoprotein 21): red, (monoallelic; amyotrophic lateral sclerosis MONDO:0004976) PMID:30811981 PMID:31653410
- ASAH1 (N-acylsphingosine amidohydrolase 1): red, (biallelic; Spinal muscular atrophy with progressive myoclonic epilepsy, 159950)
- ASCC1 (activating signal cointegrator 1 complex subunit 1): green, (biallelic; spinal muscular atrophy with congenital bone fractures 2 (MONDO:0014807; MIM#616867)) PMID:26924529 PMID:28218388
- ATL1 (atlastin GTPase 1): green, (monoallelic; Spastic paraplegia 3A, autosomal dominant MIM#182600) PMID:16765570
- ATP13A2 (ATPase cation transporting 13A2): green, (biallelic; Kufor-Rakeb syndrome MONDO:0011706) PMID:40028680 PMID:30992063
- ATP7A (ATPase copper transporting alpha): red, (x-linked; Spinal muscular atrophy, distal, X-linked 3, 300489)
- BICD2 (BICD cargo adaptor 2): red, (monoallelic; Spinal muscular atrophy, lower extremity-predominant, 2A, autosomal dominant, 615290; Spinal muscular atrophy, lower extremity-predominant, 2B, autosomal domina)
- BSCL2 (BSCL2 lipid droplet biogenesis associated, seipin): green, (monoallelic; Silver spastic paraplegia syndrome MIM#270685; Neuropathy, distal hereditary motor, type VA MIM#600794) PMID:16765570
- CCNF (cyclin F): amber, (monoallelic; Frontotemporal dementia and/or amyotrophic lateral sclerosis 5, MIM# 619141) PMID:29102476 PMID:31577344
- CHCHD10 (coiled-coil-helix-coiled-coil-helix domain containing 10): green, (unknown)
- CHMP2B (charged multivesicular body protein 2B): green, (monoallelic; Frontotemporal dementia and/or amyotrophic lateral sclerosis 7 (MIM#600795, MONDO:0010936)) PMID:20301378 PMID:16041373
- CLCC1 (chloride channel CLIC like 1): amber, (monoallelic; amyotrophic lateral sclerosis MONDO:0004976) PMID:37916886 PMID:37142673
- CYLD (CYLD lysine 63 deubiquitinase): amber, (monoallelic; Frontotemporal dementia and/or amytrophic lateral sclerosis 8, MIM# 619132) PMID:32666117 PMID:32666099
- DAO (D-amino acid oxidase): red, (monoallelic; Amyotrophic Lateral Sclerosis) PMID:29274788 PMID:29895397
- DCTN1 (dynactin subunit 1): green, (monoallelic; Perry syndrome, MONDO:0008201)
- DNAJB2 (DnaJ heat shock protein family (Hsp40) member B2): green, (biallelic; Neuronopathy, distal hereditary motor, autosomal recessive 5 (MIM#614881))
- DNAJC7 (DnaJ heat shock protein family (Hsp40) member C7): amber, (monoallelic; amyotrophic lateral sclerosis) PMID:31768050 PMID:40802071
- DYNC1H1 (dynein cytoplasmic 1 heavy chain 1): red, (monoallelic; Spinal muscular atrophy, lower extremity-predominant 1, AD, MIM# 158600)
- ERBB4 (erb-b2 receptor tyrosine kinase 4): green, (monoallelic; Amyotrophic lateral sclerosis 19 MIM#615515) PMID:24119685 PMID:28889094
- ERLIN1 (ER lipid raft associated 1): red, (biallelic; Amyotrophic lateral sclerosis) PMID:29453415
- ERLIN2 (ER lipid raft associated 2): green, (both monoallelic and biallelic; hereditary spastic paraplegia 18 MONDO:0012639) PMID:38607533 PMID:38427163
- EWSR1 (EWS RNA binding protein 1): red, (monoallelic; Amyotrophic lateral sclerosis) PMID:29731676 PMID:22454397
- EXOSC8 (exosome component 8): red, (biallelic; Pontocerebellar hypoplasia, type 1C, MIM# 616081) PMID:24989451
- FIG4 (FIG4 phosphoinositide 5-phosphatase): amber, (monoallelic; Amyotrophic Lateral Sclerosis Type 11 (MONDO: 0012945; MIM#612577))
- FUS (FUS DNA/RNA binding protein): green, (monoallelic; Amyotrophic lateral sclerosis 6, with or without frontotemporal dementia (MIM#608030)) PMID:19251628 PMID:19251627
- GBE1 (1,4-alpha-glucan branching enzyme 1): green, (biallelic; Polyglucosan body disease, adult form	MIM#263570) PMID:20301758 PMID:26194201
- GLT8D1 (glycosyltransferase 8 domain containing 1): amber, (monoallelic; Amyotrophic lateral sclerosis) PMID:30811981
- GNE (glucosamine (UDP-N-acetyl)-2-epimerase/N-acetylmannosamine kinase): red, (biallelic; Amyotrophic lateral sclerosis) PMID:29086072
- GRN (granulin precursor): green, (monoallelic; frontotemporal dementia and/or amyotrophic lateral sclerosis MONDO:0030923) PMID:18184915 PMID:23596077
- HEXA (hexosaminidase subunit alpha): green, (biallelic; GM2-gangliosidosis, several forms or Tay-Sachs disease MIM#272800) PMID:31995250 PMID:31076878
- HEXB (hexosaminidase subunit beta): green, (biallelic; Sandhoff disease, infantile, juvenile, and adult forms MIM#268800) PMID:31995250 PMID:24263030
- HNRNPA1 (heterogeneous nuclear ribonucleoprotein A1): green, (monoallelic; Amyotrophic lateral sclerosis 20 MIM#615426) PMID:23455423 PMID:34291734
- HNRNPA2B1 (heterogeneous nuclear ribonucleoprotein A2/B1): amber, (monoallelic; amyotrophic lateral sclerosis MONDO:0004976) PMID:25299611
- HSPB1 (heat shock protein family B (small) member 1): amber, (both monoallelic and biallelic; amyotrophic lateral sclerosis MONDO:0004976) PMID:26768280 PMID:27492805
- IGHMBP2 (immunoglobulin mu DNA binding protein 2): red, (biallelic; Neuronopathy, distal hereditary motor, type VI 604320)
- KIF5A (kinesin family member 5A): green, (monoallelic; {Amyotrophic lateral sclerosis, susceptibility to, 25} MIM#617921) PMID:29342275 PMID:30301576
- LAS1L (LAS1 like ribosome biogenesis factor): red, (x-linked; congenital lethal motor neuron disease) PMID:24647030
- LGALSL (galectin like): amber, (unknown; amyotrophic lateral sclerosis MONDO:0004976) PMID:30940688
- MATR3 (matrin 3): green, (monoallelic) PMID:19344878 PMID:24686783
- NEFH (neurofilament heavy chain): red, (monoallelic; amyotrophic lateral sclerosis MONDO:0004976)
- NEK1 (NIMA related kinase 1): green, (monoallelic; Amyotrophic lateral sclerosis, susceptibility to, 24 MIM#617892) PMID:31768050 PMID:26945885
- OPTN (optineurin): green, (both monoallelic and biallelic (but biallelic mutations cause a more severe disease form); Amyotrophic lateral sclerosis 12 with or without frontotemporal dementia (MONDO: 0013264, MIM#613435)) PMID:20428114 PMID:31838784
- PCDHA9 (protocadherin alpha 9): amber, (biallelic; amyotrophic lateral sclerosis MONDO:0004976) PMID:38467605
- PCP4 (Purkinje cell protein 4): red, (monoallelic; Familial amyotrophic lateral sclerosis, MONDO:0005144, PCP4-related) PMID:39852553
- PFN1 (profilin 1): green, (unknown)
- PLEKHG5 (pleckstrin homology and RhoGEF domain containing G5): red, (biallelic; Spinal muscular atrophy, distal, autosomal recessive, 4, MIM# 611067) PMID:17564964
- PRPH (peripherin): amber, (both monoallelic and biallelic; {Amyotrophic lateral sclerosis, susceptibility to}, 105400) PMID:20363051 PMID:15322088
- RAPGEF2 (Rap guanine nucleotide exchange factor 2): red, (monoallelic; Neurodevelopmental disorder, MONDO:0700092; amyotrophic lateral sclerosis MONDO:0004976) PMID:41556274 PMID:30636905
- RBMX (RNA binding motif protein X-linked): amber, (x-linked; Amyotrophic lateral sclerosis MONDO:0004976, RBMX-related) PMID:39263607
- REEP1 (receptor accessory protein 1): green, (monoallelic; Spastic paraplegia 31, autosomal dominant MIM#610250) PMID:23108492 PMID:22703882
- RNF13 (ring finger protein 13): amber, (biallelic; Amyotrophic lateral sclerosis)
- SETX (senataxin): green, (monoallelic; Amyotrophic Lateral Sclerosis 4, juvenile (MIM#602433)) PMID:15106121 PMID:9497266
- SFPQ (splicing factor proline and glutamine rich): red, (monoallelic; Amyotrophic lateral sclerosis, MONDO:0004976, SFPQ-related) PMID:28392072
- SIGMAR1 (sigma receptor chaperone 1): green, (unknown)
- SLC52A1 (solute carrier family 52 member 1): red, (monoallelic; Riboflavin deficiency, MIM#615026) PMID:29122468 PMID:17689999
- SLC52A2 (solute carrier family 52 member 2): green, (unknown)
- SLC52A3 (solute carrier family 52 member 3): green, (biallelic; Amytrophic Lateral Sclerosis (ALS); Brown-Vialetto-van Laere syndrome 1 (MIM# 211530)) PMID:26072523
- SMN1 (survival of motor neuron 1, telomeric): green, (biallelic; Spinal muscular atrophy-1, MIM# 253300) PMID:20301623
- SOD1 (superoxide dismutase 1): green, (both monoallelic and biallelic; Amyotrophic lateral sclerosis 1 (105400 AD, AR); Spastic tetraplegia and axial hypotonia, progressive (618598 AR)) PMID:8625408 PMID:21545237
- SPART (spartin): green, (unknown)
- SPAST (spastin): green, (monoallelic) PMID:16765570 PMID:19364936
- SPG11 (SPG11 vesicle trafficking associated, spatacsin): green, (biallelic; Amyotrophic lateral sclerosis 5, juvenile, MIM# 602099) PMID:20110243
- SPG7 (SPG7 matrix AAA peptidase subunit, paraplegin): green, (biallelic; Spastic paraplegia 7, autosomal recessive MIM#607259) PMID:16765570 PMID:19364936
- SPTLC1 (serine palmitoyltransferase long chain base subunit 1): green, (monoallelic; juvenile amyotrophic lateral sclerosis MONDO:0017593) PMID:34059824 PMID:35900868
- SQSTM1 (sequestosome 1): amber, (monoallelic; Frontotemporal dementia and/or amyotrophic lateral sclerosis 3	MONDO:0014640)
- SS18L1 (SS18L1 subunit of BAF chromatin remodeling complex): amber, (monoallelic; amyotrophic lateral sclerosis (MONDO:0004976)) PMID:25888396 PMID:24360741
- TAF15 (TATA-box binding protein associated factor 15): amber, (monoallelic; Amyotrophic lateral sclerosis) PMID:21438137 PMID:22065782
- TARDBP (TAR DNA binding protein): green, (monoallelic; Amyotrophic lateral sclerosis 10, with or without FTD; Frontotemporal lobar degeneration, TARDBP-related (MIM#612069) PMID:20301761 PMID:18309045
- TBK1 (TANK binding kinase 1): green, (monoallelic; Amyotrophic lateral sclerosis 4 (MIM#616439; MONDO:0011223)) PMID:20301623 PMID:25803835
- TIA1 (TIA1 cytotoxic granule associated RNA binding protein): amber, (monoallelic; Amyotrophic lateral sclerosis 26 with or without frontotemporal dementia	619133) PMID:29235362 PMID:29886022
- TRIP4 (thyroid hormone receptor interactor 4): red, (biallelic; Spinal muscular atrophy with congenital bone fractures 1, MIM# 616866) PMID:26924529
- TRPV4 (transient receptor potential cation channel subfamily V member 4): red, (monoallelic; Spinal muscular atrophy, distal, congenital nonprogressive, 600175)
- TUBA4A (tubulin alpha 4a): green, (monoallelic; Amyotrophic lateral sclerosis 22 with or without frontotemporal dementia, MIM# 616208) PMID:25374358 PMID:25893256
- UBA1 (ubiquitin like modifier activating enzyme 1): red, (x-linked; Spinal muscular atrophy, X-linked 2, infantile, MIM# 301830) PMID:18179898 PMID:32181232
- UBQLN2 (ubiquilin 2): green, (x-linked; Amyotrophic lateral sclerosis type 15 (MONDO:0010459; MIM#300857)) PMID:20301623 PMID:21857683
- UBQLN4 (ubiquilin 4): amber, (monoallelic; Amyotrophic lateral sclerosis) PMID:28463112 PMID:30804504
- VAPB (VAMP associated protein B and C): green, (monoallelic; Spinal muscular atrophy, late-onset, Finkel type (MIM# 182980); Amyotrophic lateral sclerosis 8) PMID:20301623 PMID:15372378
- VCP (valosin containing protein): green, (monoallelic; Frontotemporal dementia and/or amyotrophic lateral sclerosis 6 (ALS) (MIM#613954)) PMID:20301649 PMID:20301623
- VRK1 (VRK serine/threonine kinase 1): amber, (biallelic; Adult-onset spinal muscular atrophy without pontocerebellar hypoplasia; Distal hereditary motor neuropathy) PMID:31560180 PMID:32242460

Panel: Motor Neurone Disease
This panel contains genes that cause motor neurone disease, including amyotrophic lateral sclerosis and genes causing spinal muscular atrophies (SMAs) with adult onset. It is maintained by VCGS and RMH. Genes causing spinal muscular atrophies (SMAs) with congenital/childhood onset are not included in this panel but can be found in the Hereditary Neuropathy panels. The original panel (as 17/11/2019) was developed and used by the Melbourne Genomics Complex Neurology Flagship.
Parent terms: is a Neurology and neurodevelopmental disorders
